Organism: Mus musculus
Source: Mouse Genome Informatics, Mammalian Phenotype annotations of single-gene genotypes

Genes whose perturbation gives this phenotype (1):
- Slc12a2 (solute carrier family 12, member 2): Slc12a2<tm1Ges>/Slc12a2<tm1Ges> PMID:10480906

Phenotype: remittent intestinal hemorrhage
loss of blood from the intestines that is characterized by temporary periods of abatement
Identifier: MP:0000510
Synonyms: remittent intestinal bleeding; remittent intestinal haemorrhage
Parent terms: is a intestinal hemorrhage
